# purine ribonucleotide catabolic process

Organism: Dictyostelium discoideum
Source: Gene Ontology annotations
Aspect: biological process
Evidence codes: IBA biological aspect of ancestor

The chemical reactions and pathways resulting in the breakdown of a purine ribonucleotide, a compound consisting of ribonucleoside (a purine base linked to a ribose sugar) esterified with a phosphate group at either the 3' or 5'-hydroxyl group of the sugar.

Genes annotated directly (1):
- DDB_G0279053 (hypothetical protein): involved in, IBA

Further genes annotated to more specific terms (15):
- DDB_G0280831 (phosphoglycerate mutase domain-containing protein)
- DDB_G0281523 (hypothetical protein)
- enoA (2-phospho-D-glycerate hydrolase)
- enoB (2-phospho-D-glycerate hydrolase)
- fba (fructose 1,6-bisphosphate aldolase)
- glk (hypothetical protein)
- gpdA (NAD+-dependent glyceraldehyde phosphate dehydrogenase)
- gpi (glucose-6-phosphate isomerase)
- gpmA (phosphoglycerate mutase)
- pde7 (cAMP phosphodiesterase)
- pdsA (cAMP phosphodiesterase)
- pfkA (hypothetical protein)
- pgkA (calmodulin-binding protein)
- pyk (phosphoenolpyruvate kinase)
- tpiA (triose phosphate isomerase)

Identifier: GO:0009154
Synonyms: purine ribonucleotide breakdown; purine ribonucleotide catabolism; purine ribonucleotide degradation
Parent terms: is a purine nucleotide catabolic process; is a purine ribonucleotide metabolic process; is a ribonucleotide catabolic process
Child terms with annotated genes: cAMP catabolic process (2); ADP catabolic process (13)
